GO term: microglia differentiation
Species: Homo sapiens
Database: Gene Ontology annotations
Description: The process in which a relatively unspecialized cell acquires specialized features of a microglial cell. Microglia are glial cells that act as the immune cells of the central nervous system. They form part of the supporting structure of this system.
Identifier: GO:0014004
Synonyms: microglial cell differentiation
Parent terms: is a glial cell differentiation; is a macrophage differentiation; part of central nervous system development
Child terms with annotated genes: microglia development (3)
Aspect: biological process
Evidence codes: IEA electronic annotation; ISS sequence or structural similarity

Genes annotated directly (3):
- QKI (QKI, KH domain containing RNA binding): involved in, ISS; IEA
- VPS54 (VPS54 subunit of GARP complex): involved in, IEA
- NR3C1 (nuclear receptor subfamily 3 group C member 1): involved in, IEA

Further genes annotated to more specific terms (3):
- TLR2 (toll like receptor 2)
- NRROS (negative regulator of reactive oxygen species)
- APP (amyloid beta precursor protein)
